# mitochondrial dna replication

Organism: Homo sapiens
Source: Harmonizome dataset GO Biological Process Annotations 2015
Set type: biological process

The process in which new strands of DNA are synthesized in the mitochondrion. (Gene Ontology, GO_0006264)

Genes (12):
DNA2, DNAJA3, MGME1, POLG, POLG2, PRIMPOL, RNASEH1, RRM2B, SLC25A33, TEFM, TK2, TWNK

Link: http://amigo.geneontology.org/amigo/term/GO:0006264
